# Endoribonuclease complex

Organism: Homo sapiens
Source: Enrichr library Jensen COMPARTMENTS
Set type: proteins located in a subcellular compartment
Resource: http://compartments.jensenlab.org/

Genes (20):
RPP21, AGO1, RPP30, TSEN2, AGO3, POP5, TSEN54, AGO2, ERN1, DROSHA, DGCR8, TSEN34, AGO4, CLP1, RPP38, POP1, POP4, POP7, DICER1, RPP40
